positive regulation of microglial cell mediated cytotoxicity
Homo sapiens, Gene Ontology annotations

Any process that activates or increases the frequency, rate or extent of microglial cell mediated cytotoxicity.

Identifier: GO:1904151
Synonyms: up regulation of microglial cell mediated cytotoxicity; up-regulation of microglial cell mediated cytotoxicity; upregulation of microglial cell mediated cytotoxicity
Parent terms: is a positive regulation of leukocyte mediated cytotoxicity; is a positive regulation of myeloid leukocyte mediated immunity; is a regulation of microglial cell mediated cytotoxicity
Regulates: positively regulates microglial cell mediated cytotoxicity
Aspect: biological process
Evidence codes: IBA biological aspect of ancestor; IEA electronic annotation; ISS sequence or structural similarity

Genes annotated directly (4):
- ITGAM (integrin subunit alpha M): involved in, ISS
- SPI1 (Spi-1 proto-oncogene): involved in, ISS (happens during cellular response to molecule of fungal origin); IEA
- STAP1 (signal transducing adaptor family member 1): involved in, ISS; IEA
- TYROBP (transmembrane immune signaling adaptor TYROBP): involved in, ISS; IBA; IEA
